BEAF-32 (Boundary element-associated factor of 32kD)
Drosophila melanogaster, ChIP-Atlas target genes

Method: ChIP-seq peaks within 1 kb of the transcription start site, averaged over public experiments; at most 1,000 genes are listed

Genes ranked by mean peak score (1000):
Snx27, CG11964, Socs16D, Pde11, CG15160, aux, alph, CG31041, Mgat1, CG43308, CG31516, bun, CG5510, CG8950, Mov10, CG4502, Spn, Naa30A, CG11409, PRL-1, Usp1, EndoGI, Nrg, RpS30, CG10038,
OstDelta, CG14488, cyst, pod1, C3G, CheA56a, CG30122, PAN3, CG32486, MCU, TAF1C-like, MESK2, Cdk2, TER94, jagn, SMC1, Hsp68, UbcE2M, Dhps, Polr2J, CG15141, RhoGAP19D, CG1812, Su(var)2-HP2, Sec61beta,
Hacl, CG14561, Tsr1, Sbf, RpS29, CG32939, CG18542, Nipsnap, beta-PheRS, ssh, Nmnat, Mms19, Kat60, Pym, heph, Ilk, Trmt112, CG5916, Mic26-27, CG6420, CG14244, mi, RabX1, kibra, CG3548,
ATPsynF, CG2003, hts, CalpA, Prtl99C, Atg16, Prx2, Creld, CG11030, Vps45, CG9393, Pep, GluProRS, AP-1sigma, lectin-22C, Su(dx), CG9776, CG14645, viaf, PolA1, p24-2, Unc-115b, RpL41, NaCP60E, TTLL4A,
foi, GstO1, eca, Srp14, EloB, Regnase-1, CG11857, CG4612, Brca2, Rab26, Pc, Trp1, CG7881, Or9a, Neb-cGP, CrebB, Pi3K68D, Ubc6, NAT1, ast, S, CG6761, CG16711, Slu7, Pkc98E,
THADA, Hers, CG7457, Map205, Lrr47, Fatp1, CG9175, eRF1, Rbbp5, Rtf1, slo, Ppox, CG31683, CG18858, hppy, CG31687, CG4707, CG42361, CG42360, klar, BORCS6, Capr, PhKgamma, CG3744, CG31381,
CG11089, Prosalpha7, CG1671, Sse, Sirt4, CG4119, sra, Bin1, Slbp, Rpn2, RNaseZ, CG12909, tant, Jon65Ai, slim, Ttd14, gudu, CG5149, Atg13, tud, spin, MFS16, CG34203, Tfb1, Arc2,
Rnp4F, Mcm3, XNP, CG5116, CG42488, Phm, Pask, CG11398, Zdhhc8, BCL7-like, RtGEF, La, rut, asp, stx, ras, CG31122, Meltrin, Sec61alpha, Daxx, Ino80, Aptx, xmas, baz, omd,
flfl, ave, Rpn6, CG8613, KLHL18, GCC185, eIF4G2, CG33111, Usp7, ND-B14.5A, CG6325, Cont, Rme-8, CG4853, nanos, CG11779, eIF3f1, Gp150, sw, RanBPM, fax, Serinc, Pp1alpha-96A, eIF4E6, CG1951,
CG3626, Nup358, eIF3b, Patronin, conv, Sps1, RIOK2, GlnRS, CG4281, CG14054, CG6791, l(1)10Bb, Gapvd1, P5CDh1, CG14563, tok, CG13630, Npc2a, Got2, Vps16A, TrpRS, ND-MLRQ, cert, pug, CG46459,
CG14683, unc, CG15445, CG5199, grsm, Spc25, Caf1-180, Rap1, dgrn, Sec20, Sf3a1, Irc, Sirt7, Srg3, ND-15, SkpA, Hmt4-20, Pvr, vimar, CG30156, CG17002, snama, wap, Usp2, Syb,
Cdc23, Oatp30B, fra, IntS8, jar, Sar1, Lhr, Bap55, grau, CG9346, Pdrg1, Pal1, Mef2, prg, Agpat2, Gga, Tom7, CG8229, CG33199, M6, Glg1, CG5114, Ptpmeg2, Spec2, RpL13A,
Dph4, fln, Nca, CG7646, Scm, Dh44, SmD3, Oda, CG2924, vsg, SH3PX1, Top1, Sec13, CSN6, ATPsynCF6, Nf-YA, Bet3, Stat92E, CG1407, CG12129, IKKepsilon, CG31678, Pop1, Mlc-c, mEFTs,
Dhc36C, CG2224, CDase, wapl, CG15362, CG15356, spas, Miro, Sms, INPP5E, Upf1, CkIalpha, wkd, mam, RN-tre, Hrb87F, B52, Ndfip, Krn, CG7484, Fkbp12, AANATL4, hyd, ncm, BubR1,
Nmda1, AspRS, Rab35, Incenp, Br140, mago, Tmtc3, Sirt2, CG4360, Alg9, l(2)34Fd, Rab14, Cul1, CG12159, Ubr1, side-VII, Pnn, janB, janA, Sry-beta, Sry-alpha, stl, CycB, CG14657, myo,
ey, CG10616, Kyat, Pat1, CG4049, CG3253, mRpL3, Graf, Mapmodulin, fy, emb, ewg, CG3777, ATbp, eIF3a, CG1074, COX7A, Arl2, Src64B, HDAC1, RpL32, CG7943, CG42788, Atpalpha, Lnk,
cpb, PlexB, Galphaq, CG45086, Vps36, Liprin-beta, CG13692, CG11885, mRpS5, CG10139, Su(H), CIAPIN1, Rab21, Coa7, Lap1, Agps, CG1965, CG1105, bc10, Rab30, Caper, Orai, mRpL39, Prosbeta2, Rpt6,
CG7650, spoon, Usp16-45, NSD, BOD1, ari-2, bai, Ythdf, CG31957, U2A, Trpml, CG42638, ball, Kap3, His2Av, CG34348, SmE, CG34132, raskol, cmet, cana, Zip48C, trio, CG9205, mbt,
Ogdh, mRpL10, htk, robo1, Sec23, MTA1-like, CG30389, polybromo, bsf, Ntf-2r, Nf1, PIG-C, Dpm2, CG42324, CG32267, CG14971, CG12016, Rab2, Mob4, CG12163, polo, RpS7, Anp, Vps13D, CG10973,
Ptp10D, rngo, Cdc50, STUB1, CG31373, CG31278, Epg5, lilli, NTPase, Pfrx, nsl1, c(3)G, Acyp2, Syx16, HERC2, Psa, pad, ScpX, SF2, CG17597, CG12118, Ythdc1, CG12010, CG5674, CG5757,
CG5098, rb, CHOp24, CG6479, Usp47, DnaJ-1, sav, Ublcp1, osa, Pxt, chm, Atxn7, Cpsf160, Asx, rg, CG32767, CG15465, SCCRO4, Pex23, Rab10, CG17068, Cul3, Sur-8, trbd, dmt,
eIF1A, Vps39, l(3)psg2, Roc1a, Ptpa, CG9662, CG15412, CG3308, Rab7, Epp, pkaap, crp, z, boi, dmpd, tkv, Ube4B, Tfb5, SelT, Rtnl1, CG31917, squ, grp, PGAP5, Tango6,
Nak, Ccdc85, cue, zip, uzip, MED19, CG7430, RpL7, Ripalpha, sau, CG15387, Rcd2, CG4622, CG11413, CG13096, S6kII, Srrm1, Rop, Ras64B, Syt14, CG9795, mRF1, CG9426, CG17712, CG17648,
lqf, vib, Mtmr6, Nufip, Atg3, su(w[a]), CycA, kis, Usp32, Rab8, goe, CG10600, hdm, Ykt6, Chc, ash1, Taf6, CG9044, CG8405, FAM21, CG11180, CG15118, CG15111, mth, Ptpmeg,
Ent1, CG6695, CG31125, CycT, CkIIbeta, Tnpo-SR, Snapin, HemK2, inc, CG14795, PICK1, IFT43, Cdc27, TAF1B, Invadolysin, UQCR-14, CG6923, CG43062, vilya, dwg, Ctr9, Nt5a, Abl, CG31106, Saysd1,
Utx, Ubc4, Hsp60A, CG4610, Fibp, Deaf1, ScsbetaA, Ptp52F, Lis-1, PPP4R2r, CG2887, Mpc1, CG42613, g, ftz-f1, scu, Swt1, Paip2, RpL18A, MESR4, RpS23, Papss, MED7, Cap-H2, lost,
CG9853, dock, CG3862, CG30195, CG2852, ckn, aPKC, Rpp20, COX6B, CG33932, CG18809, CG9801, Nasp, ClC-c, CG5235, mRpS17, Nop60B, Dd, CG1486, fab1, CG33981, lds, CG10445, dome, Ubqn,
Bub1, Nin, rno, mri, CG42592, CG7326, Dora, Flo2, CG32590, Grx5, Pka-R2, GCS2beta, CG5131, CG12128, Pcyt1, CG32313, Pcif1, Hira, Syx17, Vamp7, Sting, dlp, RecQ5, CG31195, l(3)76BDm,
asf1, X11L, CG9135, Marf1, Pbp49, Pabp2, CG42516, su(sable), Dredd, Bx42, Arfrp1, trus, Gug, CG6983, eIF2gamma, Su(var)3-9, Set, Eb1, l(2)k09848, CG7849, yps, Nnf1a, HnRNP-K, SERCA, dUTPase,
Art8, Desat1, CG46427, CG17207, Tsp39D, ArfGAP1, Atx2, CG31457, Nedd8, ERp44, CG3632, udd, Cul4, milt, NiPp1, CG6805, CG10565, CG5004, Pex10, CG12099, nclb, CG30016, CG30015, Tpc1, Nup153,
CG9784, spg, Apc, CG2519, Nct, CG7006, mys, fs(1)h, mRpL53, CG33155, AGO1, Sec8, bigmax, Hmu, snf, Cdk7, RhoGAP15B, CG13001, Pex1, CG8814, Ifrd1, RpL36A, Megf8, THG, Rnmt,
SdhBL, Flacc, Hcs, HDAC3, CG45100, TRAM, ric8a, E2f1, sesB, Ant2, CG7920, ssp2, Nxf3, Meics, CG42759, qkr54B, Tes, Smyd5, Oga, wts, dj-1beta, qm, Srp19, RtcB, CG5721,
Pten, imd, Dp1, bic, CG17574, cv, PGAP1, CG14834, tea, CG1513, upSET, Nprl3, CG5273, RYBP, CG6729, CG2875, AstA-R1, U4-U6-60K, CG7564, FucT6, Cf2, CG3008, RpS12, Adk2, pps,
Dip-C, Parg, Mnt, IleRS, Hem, RpS5a, Chchd2, Hip1, Pect, CG16972, ORY, Hsp110, CG8149, RpS2, pAbp, Sac1, Psf1, CG32318, Rabex-5, CG14442, mei-38, Rab27, vap, CG12698, Stt3B,
CG11839, Dap160, pths, Top2, CG10026, Son, Kap-alpha3, CG5174, CG9902, Hph, Enoph, CG15390, gzl, Piezo, Acbp1, mthl2, TM9SF3, CG18596, RpS25, CG4820, Sap-r, D1, Rubicon, RpL11, bys,
RpS6, tHMG1, CCT1, Mfap1, Ubc7, SMC3, CG9921, rump, Sumo, Fen1, Dek, Dpm3, eIF3c, CCHa1-R, Nf-YB, CG10462, msl-1, CG10336, tej, CG42271, trsn, Pef, wmd, levy, EDTP,
Cht2, CG8001, TBC1D23, Pino, Pez, Cpr, mRpL4, CG4440, Apt1, PolZ2, CG2926, Pif1B, Pif1A, CCT7, CG10098, Alh, Prosalpha6, Npc1a, bdg, wake, loco, Sf3b1, Nle, Ube3a, CG7600,
RpL37-1, Art4, Kpc1, CG42542, Pak, Naa60, RpS15Aa, CG15747, Rpn10, sfl, Vps8, Roe1, Nadk1b, CNBP, CG9849, Unc50, CG8043, CG11755, eag, Dok, CG9030, Atg5, Atf-2, Bre1, Spx,
Rbcn-3A, mtSSB, Ttc19, Acn, jvl, eff, toc, Rpt1, CG30491, ctrip, CG30349, CCT8, spag, DnaJ-60, CG42568, mib1, zf30C, Taf8, Mvb12, barc, Aef1, ND-B14.5B, mnb, CG6788, CG8321,
CG5214, CG17734, Trc8, CG10864, sofe, CG2186, XRCC1, CG3309, Cul5, Bicra, CG9948, CG10077, gammaCOP, sip3, betaGlu, Josd, Zmynd8, CG11200, phtf, CG4615, rux, MCTS1, sno, REG, Actbeta
